L-amino acid transmembrane transporter activity
Danio rerio, Gene Ontology annotations

Enables the transfer of an L-amino acid from one side of a membrane to the other. L-amino acids are the L-enantiomers of amino acids.

Identifier: GO:0015179
Parent terms: is a amino acid transmembrane transporter activity; is a carboxylic acid transmembrane transporter activity
Child terms with annotated genes: L-ornithine transmembrane transporter activity (3); L-histidine transmembrane transporter activity (1); L-tyrosine transmembrane transporter activity (1); L-glutamate transmembrane transporter activity (9); L-asparagine transmembrane transporter activity (3); L-aspartate transmembrane transporter activity (2); L-glutamine transmembrane transporter activity (5); L-lysine transmembrane transporter activity (5); L-leucine transmembrane transporter activity (1); L-phenylalanine transmembrane transporter activity (1); L-tryptophan transmembrane transporter activity (1); L-cysteine transmembrane transporter activity (1); L-arginine transmembrane transporter activity (8)
Aspect: molecular function
Evidence codes: IBA biological aspect of ancestor

Genes annotated directly: enables, IBA (13):
- si:ch73-352p4.8 (si:ch73-352p4.8)
- si:dkeyp-120h9.1 (si:dkeyp-120h9.1)
- slc38a11 (solute carrier family 38 member 11)
- slc38a4 (solute carrier family 38 member 4)
- slc38a8a (solute carrier family 38 member 8a)
- slc38a9 (solute carrier family 38 member 9)
- slc43a1a (solute carrier family 43 member 1a)
- slc7a10a (solute carrier family 7 member 10a)
- slc7a10b (solute carrier family 7 member 10b)
- slc7a5 (solute carrier family 7 member 5)
- slc7a8a (solute carrier family 7 member 8a)
- slc7a8b (solute carrier family 7 member 8b)
- slc7a9 (solute carrier family 7 member 9)

Further genes annotated to more specific terms (24):
mfsd12a slc15a4 slc16a10 slc17a6a slc17a6b slc17a7b slc17a8 slc1a2b slc1a6 slc25a15b slc25a22a slc25a22b slc38a2 slc38a5a slc38a6 slc38a7 slc66a1 slc7a11 slc7a1a slc7a2 slc7a3a slc7a3b slc7a6 tmem44
